Set: Schwann cell differentiation (GO:0014037)
Species: Danio rerio
Database: FishEnrichr library GO Biological Process 2018
Set type: genes annotated to a Gene Ontology biological process

Genes (9):
adgrg6, erbb2, erbb3b, gle1, nkx2, nrg1, nsfa, slc16a2, sox10
